Organism: Homo sapiens
Source: Harmonizome dataset PFOCR Pathway Figure Associations 2023
Set type: pathway

Genes (13):
- BCL10 (BCL10 immune signaling adaptor)
- BLNK (B cell linker)
- BTK (Bruton tyrosine kinase)
- CD19 (CD19 molecule)
- CD22 (CD22 molecule)
- CD72 (CD72 molecule)
- CD81 (CD81 molecule)
- GRB2 (growth factor receptor bound protein 2)
- GSK3B (glycogen synthase kinase 3 beta)
- LYN (LYN proto-oncogene, Src family tyrosine kinase)
- PLCG2 (phospholipase C gamma 2)
- RASGRP3 (RAS guanyl releasing protein 3)
- SYK (spleen associated tyrosine kinase)

Gene list: PMC2945950__F5
Moral graph Dm obtained from BCR pathway (Pathway Figure Optical Character Recognition, )
Study: PMC2945950
Link: https://pfocr.wikipathways.org/figures/PMC2945950__F5.html
